# NAD-dependent protein lipoamidase activity

Organism: Homo sapiens
Source: Gene Ontology annotations
Aspect: molecular function
Evidence codes: EXP inferred from experiment; IDA direct assay; IEA electronic annotation

Catalysis of the reaction: (R)-N6-lipoyl-L-lysyl-[protein] + H2O + NAD+ = 2''-O-lipoyl-ADP-D-ribose + L-lysyl-[protein] + nicotinamide.

Genes annotated directly (1):
- SIRT4 (sirtuin 4): enables, EXP PMID:24052263; IDA PMID:25525879; IEA

Identifier: GO:0106419
Parent terms: is a acyltransferase activity, transferring groups other than amino-acyl groups
